Organism: Homo sapiens
Source: Harmonizome dataset CTD Gene-Chemical Interactions
Set type: chemical
Association: gene-chemical associations by manual literature curation
Measurement: association by literature curation

Genes (16):
- CXCL8 (C-X-C motif chemokine ligand 8)
- AHR (aryl hydrocarbon receptor)
- IL17A (interleukin 17A)
- CDKN1B (cyclin dependent kinase inhibitor 1B)
- NFE2L2 (NFE2 like bZIP transcription factor 2)
- MAPK1 (mitogen-activated protein kinase 1)
- CYP1B1 (cytochrome P450 family 1 subfamily B member 1)
- CCNA2 (cyclin A2)
- CYP1A1 (cytochrome P450 family 1 subfamily A member 1)
- MAPK3 (mitogen-activated protein kinase 3)
- IL6 (interleukin 6)
- HSP90AA1 (heat shock protein 90 alpha family class A member 1)
- CCND1 (cyclin D1)
- TP53 (tumor protein p53)
- FOXQ1 (forkhead box Q1)
- ACHE (acetylcholinesterase (Yt blood group))

Set: 2-methyl-2H-pyrazole-3-carboxylic acid (2-methyl-4-o-tolylazophenyl)amide
Link: http://ctdbase.org/detail.go?type=chem&acc=C511621
